microRNA set: drug catabolic process
Species: Mus musculus
Database: miEAA, miRPathDB GO Biological process mature

microRNAs (5):
- mmu-miR-188-3p
- mmu-miR-5110
- mmu-miR-5124a
- mmu-miR-540-5p
- mmu-miR-764-3p
